# FLI1 (Fli-1 proto-oncogene, ETS transcription factor) (part 6 of 7)

Organism: Homo sapiens
Source: UniBind robust binding sites
Method: ChIP-seq peaks with a well-placed motif match, within 1000 bases of a transcription start site; from most of the collection's experiments

Genes with a site, most supported first, continued:
ENSG00000238045, SEZ6L2, ASPHD1, TMEM219, TAOK2, DOC2A, TLCD3B, TBX6, AC012645.4, GDPD3, SEPTIN1, ZNF768, ENSG00000278922, ENSG00000288983, ENSG00000260899, TMEM265, FUS, PYCARD, AC093520.1, ZNF843, AC026471.4, TGFB1I1, ENSG00000280132, AC026471.3, LOC100421259,
SHCBP1, VPS35, ORC6, MYLK3, DNAJA2, DNAJA2-DT, LINC02192, AC096996.3, ENSG00000261017, ABCC12, MRPS21P8, TENT4B, BRD7, AC007493.2, SNX20, AC007728.3, LINC02128, SALL1, LOC105371256, ENSG00000261047, ENSG00000260057, AC007333.2, LOC107984901, MTCH2P4, RPGRIP1L,
FTO, IRX3, LINC02140, LOC105371272, AC007491.1, ENSG00000245694, IRX5, ENSG00000289307, CES5A, ENSG00000261439, AC009102.4, AMFR, BBS2, AC026461.3, MT1X, ENSG00000259827, NLRC5, CCDC102A, ADGRG5, DRC7, ENSG00000288753, AC092118.2, MMP15, CSNK2A2, CNOT1,
SLC38A7, ENSG00000237901, AC009055.2, CMTM2, TERB1, AC044802.2, PDP2, ENSG00000289415, B3GNT9, MATCAP1, FHOD1, PLEKHG4, AC027682.6, AC027682.5, ACD, PARD6A, ENKD1, C16orf86, DPEP2, DUS2, DDX28, NFATC3, ESRP2, AC099314.1, TANGO6,
VPS4A, PDXDC2P-NPIPB14P, PDXDC2P, ENSG00000290709, PDPR, IL34, CMTR2, LOC102723786, LOC105371335, TAT-AS1, PHLPP2, AC009097.4, AC009097.3, AC009127.1, ZNF821, DHODH, PMFBP1, ENSG00000279591, AC116667.2, ENSG00000279420, GLG1, AC009054.1, AC009054.2, CFDP1, AC009163.7,
TMEM170A, ENSG00000261717, TMEM231, AC025287.2, GCSH, ENSG00000260643, ENSG00000284512, GAN, ENSG00000289067, ENSG00000279021, PPIAP51, ENSG00000279681, HSD17B2, RN7SKP190, LOC101928446, ENSG00000288554, AC040169.3, HSDL1, DNAAF1, WFDC1, MEAK7, ENSG00000289551, MIR5093, GINS2, AC018695.6,
IRF8, AC092723.5, AC092723.3, FOXF1, FENDRR, MTHFSD, FLJ30679, AC009154.2, ENSG00000289423, AC136285.3, C16orf95, C16orf95-DT, AC010531.5, LOC124903750, SLC7A5, BANP, ZNF469, MVD, SNAI3-AS1, SNAI3, CDT1, AC135782.2, RNU6-430P, AC010538.1, SPIRE2,
TCF25, URAHP, PRDM7, DOC2B, GEMIN4, DBIL5P, LOC101927727, NXN, TIMM22, PITPNA, RN7SL105P, MIR22, RPA1, SMYD4, DPH1, MIR212, MIR132, ENSG00000262810, ENSG00000279340, LOC101927839, SGSM2, MNT, PAFAH1B1, OR1E2, EMC6,
TAX1BP3, HASPIN, NCBP3, AC127521.1, SPNS2, ENSG00000229782, VMO1, ENSG00000280254, PLD2, MINK1, GP1BA, KIF1C, INCA1, ENSG00000227495, SCIMP, LOC339166, ENSG00000285471, WSCD1, BTF3P14, SLC13A5, ALOX12P2, MIR497, MIR195, SLC16A11, ENSG00000262067,
ASGR1, DVL2, ENSG00000262302, AC003688.2, KCTD11, TMEM95, SENP3, CD68, SHBG, FXR2, TP53, DNAH2, KDM6B, NAA38, RNF227, ENSG00000279174, ENSG00000271002, SLC25A35, ARHGEF15, ENSG00000289984, RNF222, PIK3R5, PIK3R5-DT, AC087501.2, USP43,
AC118755.2, AC015908.2, ENSG00000289964, MAP2K4, RPL21P122, AC005277.2, LINC02093, MGC12916, CDRT8, ENSG00000251537, AC005324.5, TRPV2, AC093484.2, SNHG29, ENSG00000277108, SNORD49A, ZNF287, USP32P1, ENSG00000290979, MPRIP, AC104024.4, PLD6, NT5M, AC020558.2, RAI1,
MIR6777, DRC3, TOM1L2, ENSG00000280198, ALKBH5, LLGL1, MIEF2, SHMT1, TRIM16L, PRPSAP2, ENSG00000262074, LOC102724624, ENSG00000227078, ALDH3A2, AC004702.1, AC087393.2, LINC02693, ENSG00000264431, MIR4522, ENSG00000263368, KSR1, LYRM9, ENSG00000266202, NLK, AC061975.7,
AC061975.1, ENSG00000264029, SLC46A1, AC015917.2, RSKR, AC005726.1, BLTP2, RAB34, AC010761.6, DHRS13, LOC101927018, PIPOX, NUFIP2, ABHD15, TP53I13, ENSG00000290082, GIT1, AC104564.4, AC023389.1, RPL9P30, LOC124904117, AC011840.4, AC011840.2, ENSG00000279337, AC127024.2,
ENSG00000264538, ATAD5, RPS17P3, AC138207.9, RNF135, AC138207.4, ENSG00000290858, ENSG00000265118, RAB11FIP4, ENSG00000278977, SUZ12, LRRC37B, ENSG00000264300, ENSG00000265574, ENSG00000287506, CDK5R1, AC079336.4, ENSG00000279781, H2BN1, TMEM98, LOC105371735, ENSG00000265356, CCL7, TMEM132E, ENSG00000266981,
SLFN5, AC022916.1, ENSG00000289211, SLFN13, ENSG00000267312, TAF5LP1, ENSG00000286030, AC015911.2, ENSG00000267592, RDM1, ENSG00000275688, CCL15, CCL3L3, MRM1, TADA2A, ACACA, ENSG00000279119, RNA5SP440, LASP1NB, FBXO47, LRRC37A11P, STAC2, FBXL20, AC005288.1, TCAP,
ZPBP2, ORMDL3, LRRC3C, AC090844.2, CSF3, SNORD124, MIR6884, THRA, NR1D1, CASC3, CDC6, TOP2A, KRT40, KRTAP4-8, KRTAP4-11, KRTAP4-6, KRTAP16-1, KRT32, RNU2-32P, AC019349.1, LINC00974, ENSG00000289252, KRT17, KRT42P, RNA5SP442,
FKBP10, NT5C3B, ACLY, C17orf113, AC099811.5, ATP6V0A1, AC067852.3, PLEKHH3, EZH1, AC100793.4, RAMP2, RAMP2-AS1, RND2, BRCA1, NBR2, ENSG00000267340, TMEM106A, ENSG00000279602, LINC00910, ENSG00000288909, DUSP3, CFAP97D1, ENSG00000267604, MPP2, LSM12,
HDAC5, FAM171A2, FZD2, MEIOC, GJC1, C1QL1, HEXIM2, ENSG00000224505, MAP3K14, ENSG00000291175, CRHR1, KANSL1, KANSL1-AS1, ENSG00000289729, WNT3, CDC27, ITGB3, ENSG00000259753, AC068234.3, NPEPPS, SCRN2, AC018521.3, AC018521.7, ENSG00000263798, PRR15L,
NFE2L1, NFE2L1-DT, SNX11, MIR1203, LOC124904151, HOXB2, HOXB-AS1, HOXB3, MIR10A, HOXB9, PRAC1, MIR3185, ENSG00000277542, HOXB13, ENSG00000270781, RNU6-826P, B4GALNT2P1, ZNF652, ZNF652-AS1, AC091180.3, NGFR, SLC35B1, AC015795.1, ENSG00000249176, DLX3,
AC009720.1, ITGA3, PICART1, PDK2, AC002401.4, XYLT2, CHAD, CACNA1G, CACNA1G-AS1, AC021491.3, LOC101927253, AC005921.4, AC091062.1, TOB1, TOB1-AS1, AC006141.1, TOM1L1, HLF, AC007638.1, MMD, SCPEP1, AKAP1-DT, ENSG00000279281, VEZF1, ENSG00000286788,
MIR142HG, HSF5, SEPTIN4-AS1, TRIM37, LOC124904039, GDPD1, HEATR6, ENSG00000267416, WFDC21P, ENSG00000280852, ENSG00000267678, PPM1D, LINC02875, BRIP1, TLK2, MRC2, LOC107985020, MARCHF10-AS1, AC005972.3, ACE, KCNH6, PRR29-AS1, ENSG00000271779, ENSG00000270714, LRRC37A3,
ENSG00000264057, AMZ2P1, AXIN2, LOC124900398, PITPNC1, RPL17P41, BPTF, AMZ2, AC005332.4, ENSG00000290793, WIPI1, ABCA9, ABCA6, MAP2K6, ENSG00000267653, LINC01483, ENSG00000228639, LINC01152, ENSG00000266501, COG1, CDC42EP4, ENSG00000234721, AC125421.2, KIF19, CD300LD,
AC064805.1, ENSG00000264659, USH1G, OTOP2, OTOP3, HID1-AS1, CDR2L, ARMC7, JPT1, SUMO2, MIR6785, MYO15B, SMIM5, AC087749.2, ITGB4, TRIM65, AC087289.2, SRP68, QRICH2, PRPSAP1, SPHK1, AANAT, UBE2O, RHBDF2, SNHG16,
AC015802.4, SNORD1B, SNORD1A, LOC105274304, MXRA7, AC005837.4, MFSD11, SRSF2, MIR636, AC016168.4, LOC105371899, ENSG00000280122, AC111182.1, AC111170.1, LOC400622, TNRC6C, SYNGR2, ENSG00000267737, SOCS3, SOCS3-DT, RN7SL454P, ENSG00000289922, AC022966.2, LGALS3BP, GAA,
EIF4A3, ENSG00000279259, NPTX1, CHMP6, BAIAP2, BAIAP2-DT, PVALEF, AC027601.3, ENSG00000263154, AC110285.5, ENSG00000289913, ENSG00000279692, AC110285.4, FAAP100, TSPAN10, NPB, SIRT7, MAFG-AS1, MILIP, AC145207.7, DCXR, DCXR-DT, SLC16A3, MIR6787, ENSG00000280407,
AC132872.1, HEXD, OGFOD3, FOXK2, AC124283.1, FN3KRP, ENSG00000263063, FN3K, AC087222.1, AC130371.1, QTGAL, AC130371.2, USP14, LINC01925, ENOSF1, NDC80, METTL4, EMILIN2, ENSG00000289061, DLGAP1-AS5, LINC00667, ENSG00000264575, AP001496.2, ZBTB14, AP001496.1,
ENSG00000265316, EPB41L3, LOC124904242, MTCL1, RAB31, ENSG00000266891, AP005271.1, AP006219.1, APCDD1, AP001180.2, GNAL, AP005137.2, IMPA2, ENSG00000266955, AP005264.4, ENSG00000279285, TUBB6, ENSG00000267199, AP002439.1, MIR4526, ANKRD20A5P, CYP4F35P, MIB1, ENSG00000289624, AC090912.1,
MIR4741, SLC35D4, RPS10P27, CABYR, OSBPL1A, HRH4, TAF4B, ENSG00000263829, AC007996.1, KCTD1, CDH2-AS1, CDH2, RNF138, ENSG00000265008, CCDC178, DTNA-AS1, ENSG00000289867, GALNT1, TPGS2, KIAA1328, MIR924HG, ENSG00000267652, ENSG00000225253, ENSG00000267716, SETBP1,
ARK2C, ENSG00000279829, ST8SIA5-DT, LOC124904294, PIAS2, ENSG00000280212, IER3IP1, ENSG00000267228, SMAD7, DYM-AS1, RPL17-C18orf32, RPL17, SNORD58B, MYO5B, MRO, SMAD4, ENSG00000289868, SS18L2P2, C18orf54, STARD6, LINC01929, AC027097.2, NEDD4L, LOC105372143, SEC11C,
LMAN1, CCBE1, AC010776.2, ENSG00000267620, AC090409.2, RNF152, PHLPP1, SERPINB7, ENSG00000289724, HMSD, AC110597.1, DSEL, DSEL-AS1, CCDC102B, DOK6, SOCS6, AC091646.1, LOC100421257, NETO1, ENSG00000263958, ENSG00000289131, TSHZ1, AC012101.1, ENSG00000266312, AC027575.2,
ZNF236, ZNF236-DT, AC123786.3, ATP9B, ENSG00000267287, AC021594.2, SLC66A2, HSBP1L1, PARD6G-AS1, AC010641.2, C2CD4C, PALM, MISP, MIR3187, TMEM259, RNU6-2, ENSG00000279753, ABCA7, POLR2E, ENSG00000267736, CBARP, ENSG00000288704, PWWP3A, AC005329.2, GAMT,
REEP6, ADAMTSL5, MEX3D, MBD3, ENSG00000267125, BTBD2, ENSG00000275468, MKNK2, DOT1L, PLEKHJ1, SF3A2, MIR6789, OAZ1, ENSG00000273734, PEAK3, SPPL2B, LSM7, TMPRSS9, LINC01775, GNG7, THOP1, ZNF77, TLE6, GNA15, CELF5,
NFIC, DOHH, TBXA2R, CACTIN-AS1, ZFR2, ENSG00000266989, EEF2, MAP2K2, EBI3, TMIGD2, AC011498.3, MYDGF, MIR7-3HG, UHRF1, NRTN, ENSG00000289543, FUT6, FUT3, NDUFA11, VMAC, ENSG00000267314, ENSG00000267740, CAPS, RANBP3, RANBP3-DT,
RFX2, ALKBH7, SLC25A23, TNFSF9, SH2D3A, ENSG00000290427, INSR, PNPLA6, MCEMP1, TRAPPC5, CLEC4GP1, EVI5L, MAP2K7, AC010336.1, SNAPC2, CTXN1, ENSG00000269139, CCL25, CERS4, CD320, ENSG00000167774, RPS28, NDUFA7, RAB11B, RAB11B-AS1,
HNRNPM, ENSG00000279827, ZNF414, MYO1F, NFILZ, ZNF560, AC008567.2, AC008759.3, ENSG00000266950, RDH8, C3P1, MIR5589, SHFL, MRPL4, ICAM4, ICAM5, ICAM4-AS1, S1PR5, KRI1, AP1M2, QTRT1, LDLR, ENSG00000279807, CCDC159, TMEM205,
SWSAP1, AC024575.1, ZNF823, ZNF440, ZNF439, ZNF69, ZNF763, ENSG00000257355, ZNF878, LOC100289333, ZNF44, ZNF442, MAN2B1, WDR83, AC018761.4, TNPO2, TRIR, MAST1, RTBDN, GCDH, CALR, NFIX, NACC1, ENSG00000267598, AC011446.3,
ZSWIM4, ENSG00000267582, LOC124904642, AC011509.3, ADGRE5, DDX39A, HACL2, RNU6-782P, AKAP8, AC005785.1, MIR1470, CYP4F11, OR1AB1P, ENSG00000279198, EPS15L1, ENSG00000289330, ENSG00000279748, ENSG00000279977, AC008737.3, OCEL1, ENSG00000269095, ANKLE1, AC010463.3, AC010319.5, COLGALT1,
ENSG00000279300, CCDC124, KCNN1, RAB3A, CIST1, IQCN, JUND, MIR3188, SSBP4, AC005253.1, CRTC1, GDF1, CERS1, SLC25A42, ENSG00000259242, ZNF93, ZNF626, ENSG00000269110, ENSG00000289297, ZNF430, ZNF708, LOC105372321, AC123912.4, AC123912.2, ZNF492,
ZNF99, ZNF724, ENSG00000269107, ENSG00000283201, AC092329.4, ZNF91, ZNF726, AC092279.1, AC020905.1, PLEKHF1, ZNF536, AC005597.1, TSHZ3, ENSG00000267662, LINC01782, PDCD5, ENSG00000290058, ENSG00000267611, AC008738.5, CEBPG, PEPD, ENSG00000277013, ENSG00000289539, GPI, PDCD2L,
ZNF181, AC020910.5, LINC02965, HPN, FXYD3, LGI4, FXYD7, LSR, AC002128.2, FFAR3, FFAR2, GAPDHS, AD000090.1, RBM42, ETV2, U2AF1L4, ENSG00000188223, PSENEN, ENSG00000267120, KIRREL2, APLP1, ENSG00000280194, WDR62, THAP8, ZNF146,
ZNF565, LINC00665, ZNF382, ZNF420, AC010632.1, LINC01535, ZNF527, AC011479.3, PPP1R14A, GGN, ENSG00000267375, AC011455.1, ACP7, ZFP36, MIR4530, TIMM50, ENSG00000269588, ENSG00000268153, LOC100129935, ENSG00000269460, FBL, ENSG00000187534, AKT2, PRX, SERTAD3-AS1,
CYP2T1P, ENSG00000237118, B9D2, PCAT19, ENSG00000239736, CD79A, ERFL, RABAC1, ZNF574, ENSG00000289115, MIR4323, DEDD2, ZNF526, CIC, CEACAM1, PLAUR, KCNN4, ZNF283, AC006213.2, ENSG00000267191, ENSG00000267188, ZNF229, BCL3, ENSG00000236807, LOC124900431,
APOE, RELB, RNU6-611P, ZNF296, NKPD1, FOSB, EML2, MIR330, ENSG00000279407, FBXO46, RSPH6A, IRF2BP1, LOC105372424, IGFL1, AC006262.3, HIF3A, ENSG00000269151, CCDC8, AC008622.2, ARHGAP35, NPAS1, ZC3H4, MIR3190, MIR3191, SLC8A2,
KPTN, ENSG00000268061, SELENOW, CABP5, AC011466.1, EMP3, KCNJ14, AC022154.1, AC026803.1, LHB, NTF4, AC008687.3, ENSG00000283663, SNRNP70, LIN7B, FLT3LG, ENSG00000273189, MIR150, MED25, MIR6800, PTOV1, PTOV1-AS1, IL4I1, ATF5, NUP62,
MIR4751, LOC124904802, ZNF473CR, ZNF473-AS1, KCNC3, AC008655.2, ENSG00000142539, SPIB, AC010325.2, C19orf48P, SIGLEC17P, LOC100133225, ENSG00000268849, ENSG00000290859, ETFB, AC008750.5, NKG7, ENSG00000269181, ENSG00000268957, SIGLEC12, ENSG00000269388, LINC01530, RPL9P33, SPACA6, ZNF577,
ZNF649-AS1, ZNF613, ZNF578, AC010332.3, ZNF701, LOC137778871, ZNF83, ZNF702P, ZNF665, ENSG00000270347, NLRP12, MBOAT7, TSEN34, LILRB2, MIR4752, LILRA4, LAIR1, LENG9, CDC42EP5, ENSG00000213016, LILRA1, LILRB1, NCR1, EPS8L1, PPP1R12C,
TNNT1, DNAAF3, LOC124904795, COX6B2, TMEM238, ISOC2, CCDC106, ZNF444, ENSG00000242411, ZNF471, ZNF71, ZIM2-AS1, ZNF304, AC005261.2, ZNF17, ZNF772, ENSG00000268163, ENSG00000268266, ENSG00000268750, ZNF587, ZNF814, ZNF135, RPS15AP36, A1BG-AS1, ZNF446,
AC012313.7, UBE2M, FAM110C, SH3YL1, ACP1, TMEM18, TMEM18-DT, TPO, AC108488.1, ENSG00000289300, ENSG00000230515, AC007463.1, ENSG00000236790, ID2, IAH1, LOC105373418, CYS1, AC092687.2, SLC66A3, ENSG00000230952, GREB1, LOC100506405, AC012456.2, MIR3681HG, TRIB2,
AC009486.2, LOC105373436, MYCNOS, ENSG00000226041, AC010745.5, AC010745.4, AC104623.1, RN7SKP168, NT5C1B, NT5C1B-RDH14, MATN3, AC018742.1, ENSG00000224361, MFSD2B, PFN4, ENSG00000233747, ADCY3, DNAJC27, DNAJC27-AS1, AC013267.2, EFR3B, DTNB, SELENOI, KCNK3, MAPRE3,
AGBL5-AS1, AGBL5, PREB, EIF2B4, SNX17, NRBP1, KRTCAP3, SUPT7L, SLC4A1AP, ENSG00000270846, FOSL2, FOSL2-AS1, PPP1CB, LOC100505774, ENSG00000235997, LCLAT1, GALNT14, CAPN14, NLRC4, LOC100271832, PRKD3-DT, RNU6-1116P, LINC03063, ATL2, ENSG00000235586,
THUMPD2, SLC8A1, ENSG00000288992, RNU4-63P, LINC01914, LINC02898, ENSG00000232202, AC010883.3, LINC01126, PLEKHH2, C1GALT1C1L, LRPPRC, ENSG00000288707, PREPL, CAMKMT, LINC01833, ENSG00000274547, ENSG00000276670, RPL36AP14, EPAS1, STPG4, CALM2, ENSG00000273269, EPCAM, ENSG00000234690,
ENSG00000235369, PPP1R21, ENSG00000272663, CIMIP6, AC092839.2, EML6, PRORSD1P, CCDC88A, ENSG00000229805, CCDC85A, PPIAP63, ENSG00000270569, AC007381.2, BCL11A, PAPOLG, RPL21P33, ENSG00000212978, DEMA1, CCT4, COMMD1, EHBP1, OTX1, ENSG00000289943, LINC01800, SLC1A4,
LOC124906140, VTRNA2-2P, ENSG00000232046, LINC01812, PPP3R1-AS1, PLEK, ENSG00000203395, LINC01890, BMP10, ANTXR1, ANXA4, SMANTIS, PCBP1, LINC01143, VAX2, ATP6V1B1-AS1, ANKRD53, DYSF, SPR, PRADC1, CCT7, EGR4, ALMS1, ENSG00000285068, ENSG00000204872,
DGUOK-AS1, TET3, AC073046.1, AC073263.2, LOXL3, DOK1, LOC102724497, TACR1-AS1, EVA1A, MRPL19, AC068616.3, LRRTM4-AS1, ENSG00000182814, DNAH6, ENSG00000186854, SH2D6, VAMP8, RNF181, ENSG00000288858, MRPL35, ENSG00000251974, CHMP3-AS1, CYTOR, ENSG00000284879, THNSL2,
ENSG00000283270, ENSG00000290104, IGKV4-1, IGKV5-2, TEKT4, MRPS5, FAHD2A, ENSG00000291176, STARD7, ENSG00000204685, LOC105373496, FER1L5, CNNM4, ANKRD36, UBTFL6, ACTR1B, LOC124900516, VWA3B, AC092675.1, INPP4A, MGAT4A, EIF5B, AFF3, AC092667.1, NMS,
PDCL3, ENSG00000230140, RNF149, MIR5696, LINC01870, ENSG00000281162, ENSG00000205716, SLC9A2, MRPS9, MRPS9-AS2, MRPS9-AS1, TGFBRAP1, AC108058.1, FHL2, ENSG00000290119, ENSG00000235522, AC096669.1, SULT1C2, RANBP2, AC114776.1, BCL2L11, ENSG00000240350, MIR4435-2HG, ANAPC1, RN7SL297P,
ENSG00000225496, TTL, ENSG00000231747, CKAP2L, AMANZI, IL1RN, ENSG00000234997, LINC02936, ACTR3-AS1, DPP10, DPP10-AS1, ENSG00000226856, EN1, RN7SL468P, TMEM37, SCTR-AS1, PTPN4, AC073257.2, TSN, LINC01823, AC062020.1, AC023347.1, ENSG00000290113, AC012508.1, AC012508.2,
BIN1, CYP27C1, MAP3K2, MAP3K2-DT, AC068282.2, AC010976.1, WDR33, AMMECR1L, SAP130, RPL14P6, HS6ST1, LINC02572, ENSG00000286957, SMPD4, MZT2B, NOC2LP1, ENSG00000214077, CCDC74A, AC097532.2, AC097532.3, ENSG00000230992, LYPD1, MGAT5, RNA5SP104, TMEM163,
ENSG00000287463, RAB3GAP1, R3HDM1, ZRANB3, DARS1, ENSG00000289974, HNMT, LRP1B, AC092652.2, QTMAN, ENSG00000273537, ENSG00000277444, ENSG00000232606, ENSG00000287115, ENSG00000234119, RNU7-2P, EPC2, ENSG00000228848, KIF5C, ENSG00000231079, AC105402.4, LINC01931, AC104777.1, AC023469.2, RBM43,
RIF1, RPRM, RNU6-436P, PKP4, CCDC148, RPL7AP22, WDSUB1, BAZ2B, BAZ2B-AS1, IFIH1, GCA, COBLL1, SCN2A, GALNT3, AC009495.3, STK39, CERS6, NOSTRIN, SPC25, DHRS9, ENSG00000231550, ENSG00000214369, MYO3B-AS1, ENSG00000275414, ENSG00000213981,
SP5, ERICH2, ENSG00000234350, GORASP2, DCAF17, METTL8, SLC25A12, DLX2, DLX2-DT, HOXD3, AC009336.1, MIR1246, AC092162.2, AGPS, AGPS-DT, ENSG00000213962, PRKRA, PJVK, DNAJC10, DUSP19, NUP35, AC021851.2, ZNF804A, LOC105373780, ZSWIM2,
COL5A2, PMS1, ORMDL1, PCGEM1, ENSG00000278406, SLC39A10, HECW2-AS1, HECW2, PGAP1, ANKRD44-AS1, ENSG00000230482, ENSG00000213104, FTCDNL1, C2orf69, LOC101927687, AOX1, ENSG00000284084, ENSG00000290905, RNA5SP115, CFLAR-AS1, TMEM237, AC007279.2, MPP4, ALS2, FZD7,
AC069148.1, SNORD70B, ENSG00000289490, NBEAL1, NRP2, ENSG00000227946, ZDBF2, ADAM23, MIR3130-2, MIR3130-1, MIR7845, AC083900.1, IDH1, IDH1-AS1, PTH2R, ARPC1BP1, MAP2, AC006994.2, ACADL, CPS1, ERBB4, IKZF2, AC079610.1, ENSG00000289002, BARD1,
SNHG31, AC072062.1, ABCA12, LOC102724849, ENSG00000237525, LINC01614, LOC107985984, LINC01280, IGFBP2, CXCR2, CXCR1, GPBAR1, CYP27A1, AC009974.2, LOC124906119, CFAP65, RETREG2, ANKZF1, ATG9A, TUBA4B, ENSG00000286143, GMPPA, AC053503.5, ASIC4, INHA,
OBSL1, LOC105373888, ENSG00000231802, MIR4268, AC093843.1, EPHA4, ENSG00000233868, ENSG00000203531, ENSG00000230621, IRS1, AC010735.2, LOC124900533, DAW1, ENSG00000183514, ENSG00000290097, LINC01907, GCSIR, AC009407.1, MIR4777, AC017104.3, NUCLEOLIN, PTMA, PDE6D, ENSG00000260622, MIR1471,
DIS3L2, ECEL1P2, ENSG00000204121, RN7SL32P, SCARNA6, SAG, UGT1A11P, HJURP, MSL3P1, RNU1-31P, AC093915.1, RAB17, RAB17-DT, LRRFIP1, ENSG00000279484, IFT54, TWIST2, ENSG00000286307, HDAC4, HDAC4-AS1, NDUFA10, GPC1, ANKMY1, DUSP28, RNPEPL1,
ENSG00000276949, CROCC2, STK25, ENSG00000289555, ENSG00000235351, AC114730.1, ENSG00000235151, LINC03100, ENSG00000291147, C20orf96, SOX12, TMEM74B, ENSG00000274269, SNPH, SIRPB1, ENSG00000260861, CKAP2LP1, PTPRA, GNRH2, OXT, UBOX5-AS1, DDRGK1, LOC124904983, ADISSP, CENPB,
AP5S1, MAVS, AL356414.1, LINC01433, AL133396.2, SLC23A2, PCNA, AL121757.3, RPS18P1, LRRN4, TMX4, ENSG00000229766, ENSG00000182621, AL354824.1, AL023913.1, LOC128706665, LINC00687, BTBD3, KIF16B, SNORD17, ENSG00000218902, KAT14, PET117, ENSG00000237259, ENSG00000232675,
RPL12P12, AL049648.1, ENSG00000243810, INSM1, RALGAPA2, LINC00237, KIZ, RPS15AP1, ENSG00000289431, AL109807.1, LINC01427, ENSG00000230492, RNA5SP478, AL109954.2, CST13P, LOC124904965, ENSG00000286117, ENSG00000232200, SYNDIG1, ENSG00000274173, ENTPD6, ENSG00000279322, ABHD12, GINS1, ENSG00000282870,
ENSG00000282995, LINC00028, ID1, ENSG00000289875, DUSP15, CCM2L, ENSG00000226239, POFUT1, PLAGL2, LOC101929698, DNMT3B, SNTA1, ACTL10, NECAB3, AL121906.1, E2F1, MIR4755, ENSG00000231034, MYH7B, GSS, ENSG00000279253, ENSG00000204183, RPL37P1, RPF2P1, SLA2,
MTCL2, BPI, SNORA71A, RALGAPB, ARHGAP40, SLC32A1, ACTR5, AL133419.1, PLCG1, PLCG1-AS1, ZHX3, LPIN3, AL049812.2, ENSG00000237555, HNF4A-AS1, ADA, LINC01260, AL118522.1, PABPC1L, WFDC5, ENSG00000283142, LOC101929863, ENSG00000233352, AL021578.1, DBNDD2,
RNU6ATAC38P, UBE2C, ZSWIM1, CTSA, NEURL2, PCIF1, AL162458.1, NCOA5, CD40, CDH22, OCSTAMP, AL133520.1, TP53RK, ENSG00000271784, ENSG00000289895, AL357558.1, AL137078.2, SNAP23P1, ZNFX1, SNORD12C, ENSG00000274760, ENSG00000277830, B4GALT5, SNAI1, PEDS1-UBE2V1,
PEDS1, CEBPB, CEBPB-AS1, PELATON, RN7SL672P, RIPOR3-AS1, BCAS4, KCNG1, LINC01524, ENSG00000232465, ZNF217, ENSG00000235415, BCAS1, CYP24A1, PFDN4, MIMS2, TFAP2C, LINC01711, ENSG00000215440, GNAS-AS1, ENSG00000274491, ENSG00000275069, ENSG00000225806, NELFCD, ENSG00000285091,
CTSZ, ATP5F1E, ENSG00000289837, ZNF831, PHACTR3, PPP1R3D, FAM217B, AL132822.1, AL365229.1, LOC105372703, BX640514.1, ENSG00000277496, SLCO4A1-AS1, NTSR1, OGFR, COL9A3, TCFL5, SLC17A9, ENSG00000125514, LINC01056, MIR124-3, BIRC7, MIR3196, KCNQ2, LOC105372725,
PPDPF, SRMS, GMEB2, MHENCR, TNFRSF6B, DNAJC5, MIR647, MIR1914, ZNF512B, TCEA2, MYT1, LOC102724023, LOC102724159, LOC102724594, LOC102724652, ANKRD20A11P, SAMSN1, NRIP1, AJ009632.2, AJ009632.1, USP25, AP001172.2, AP000432.1, LINC01684, JAM2,
APP, AP001596.1, CYYR1-AS1, MAP3K7CL, BACH1-IT1, HUNK, EVA1C, OLIG1, AP000282.1, IFNGR2, ENSG00000289939, TMEM50B, ENSG00000288711, RUNX1-AS1, RNU6-992P, CBR1, ENSG00000289001, LOC105369306, ENSG00000230212, ENSG00000226054, CLDN14, RNU6-696P, TTC3, PIGP, DSCR9,
AP001407.1, ENSG00000237609, BACE2, MIR3197, MX1, RIPK4, ENSG00000289513, C2CD2, UMODL1, ABCG1, RSPH1, RSPH1-DT, NDUFV3, HSF2BP, RRP1B, CSTB, AGPAT3, ENSG00000289546, MTND6P21, MTCYBP21, SSR4P1, LINC00316, COL18A1, MIR6815, ENSG00000288885,
AL133493.2, PCBP3, LOC101928796, AP001476.2, SPATC1L, ENSG00000228404, LSS, MCM3AP-AS1, AP001469.3, RPL18AP2, DIP2A, ENSG00000289421, S100B, ENSG00000289511, TMEM121B, LINC01664, HDHD5, HDHD5-AS1, CECR3, AC007666.2, AC008079.1, USP18, ESS2, ENSG00000260924, ENSG00000289481,
CLTCL1, ENSG00000287146, UFD1-AS1, C22orf39, AC000068.2, ENSG00000230485, SEPTIN5, SEPT5-GP1BB, GNB1L, ENSG00000289960, SNORA77B, ZDHHC8, LINC00896, PRODHLP, DGCR6L, AC007663.3, ZNF74, SCARF2, ENSG00000215493, SLC9A3P2, TMEM191A, CRKL, LINC01637, THAP7, THAP7-AS1,
LRRC74B, ENSG00000206145, ENSG00000290799, MIR130B, ENSG00000284630, ENSG00000227710, VPREB1, IGLV9-49, IGLV7-46, IGLV5-45, IGLV1-40, IGLV1-36, ZNF280A, IGLV3-32, IGLV3-21, IGLV2-8, MIR650, IGLV3-7, ENSG00000211676, BCR, BCRP8, ENSG00000227755, IGLL1, AP000345.2, GUSBP11,
ENSG00000290440, C22orf15, SLC2A11, AP000350.5, UPB1, ADORA2A-AS1, AP000355.1, PIWIL3, KIAA1671, Z99916.1, CRYBB2, GRK3, GRK3-AS1, HPS4, ENSG00000231369, LINC01638, ENSG00000230051, ENSG00000289489, MIR3199-2, CCDC117, Z93930.2, ZNRF3, AL031186.1, RHBDD3, EWSR1,
GAS2L1, RASL10A, ZMAT5, UQCR10, ENSG00000279699, CASTOR1, TBC1D10A, ENSG00000249590, ENSG00000214161, SEC14L6, GAL3ST1, SLC35E4, OSBP2, MORC2-AS1, PLA2G3, ENSG00000214125, LIMK2, PIK3IP1, ENSG00000228839, RFPL3, ENSG00000289873, LARGE1, LINC01399, AL022334.2, RASD2,
ENSG00000288777, RBFOX2, Z82215.1, MYH9-DT, IFT27, PVALB, Z82185.1, NCF4, CSF2RB, CIMIP4, ENSG00000287236, CDC42EP1, PDXP-DT, PDXP, H1-0, GCAT, TMEM184B-AS1, RN7SL704P, ENSG00000244627, TPTEP2-CSNK1E, ENSG00000291015, KDELR3, DDX17, CBY1, FAM227A,
AL021707.8, SUN2, DNAL4, APOBEC3F, LOC107985563, PDGFB, CACNA1I, SACK1F, ENSG00000229999, RBX1, ENSG00000235513, DESI1, XRCC6, RNU6ATAC22P, SEPTIN3, CYP2D6, LINC01315, ATP5MGL, ARFGAP3, SCUBE1-AS1, NUP50, NUP50-DT, KIAA0930, SIRAL2, SMC1B,
RIBC2, FBLN1, LOC107985535, LOC124905134, ENSG00000231711, AL121672.1, ENSG00000197182, MIRLET7A3, TAFA5, Z82202.2, LOC124905143, ENSG00000288834, BX539320.1, MLC1, AL022328.3, PLXNB2, PPP6R2, ADM2, SCO2, CHL1, ENSG00000224318, CHL1-AS1, ENSG00000144455, EGOT, GRM7-AS1,
AC023481.1, SSUH2, ENSG00000224808, SRGAP3, SRGAP3-AS4, BRPF1, VHL, IRAK2, LINC00852, GHRLOS, ENSG00000287964, TIMP4, TSEN2, RAF1, ENSG00000290072, LINC02022, NUP210, HDAC11, HDAC11-AS1, FGD5P1, LINC01267, SLC6A6, GRIP2, LINC02011, NR2C2,
FGD5-AS1, RNU6-454P, ENSG00000249786, COLQ, HACL1, BTD, AC090945.1, LINC00690, AC091493.1, TBC1D5, LOC105376975, NR1D2, ENSG00000289130, RARB, TOP2B, MIR4442, OXSM, ENSG00000271943, RBMS3, RBMS3-AS3, RBMS3-AS2, ENSG00000287774, LINC01985, RPL21P40, RPSAP11,
LINC01811, AC123023.1, ENSG00000289420, STAC, ENSG00000230067, TRANK1, RNU6-1301P, GOLGA4, GOLGA4-AS1, ITGA9, CTDSPL, ITGA9-AS1, DLEC1, ACAA1, ACVR2B-AS1, SCN5A, LOC105377035, CX3CR1, AC092058.1, ENSG00000223797, ZNF620, CTNNB1, VIPR1, SEC22C, NKTR,
ENSG00000230084, ENSG00000271192, TOPAZ1, ZDHHC3, RN7SL145P, FYCO1, ENSG00000288717, CCRL2, CCR5AS, RTP3, ALS2CL, TMIE, PRSS50, SCAP, CSPG5, ENSG00000235695, SMARCC1, VPS26BP1, MAP4, RPS27P30, ZNF589, ENSG00000164053, AC134772.1, COL7A1, UQCRC1,
MIR425, QRICH1, ENSG00000290315, LAMB2, RHOA, TCTA, ENSG00000290318, BSN, BSN-DT, AMIGO3, GMPPB, UBA7, MST1R, AC105935.1, MON1A, SEMA3F, SEMA3B, IFRD2, ENSG00000235058, LOC101928965, RNA5SP131, RBM15B, TEX264, LOC124906237, GRM2,
IQCF1, PARP3, RRP9, ENSG00000280422, PCBP4, ABHD14A-ACY1, DUSP7, TLR9, TWF2-DT, TWF2, PPM1M, NISCH, GNL3, PBRM1, NEK4, SFMBT1, ENSG00000280417, AC097015.1, CACNA1D, AC121764.1, AC097358.2, FLNB, KCTD6, AC116036.2, ACOX2,
FHIT, ILF2P1, UBA3, MITF, SAMMSON, ENSG00000270562, EIF4E3, PROK2, LOC105377156, LINC00870, MTCO3P47, DUX4L26, AC108690.1, AC129807.1, LINC02008, LINC03214, TMEM183AP5, CADM2, LINC00506, APOOP2, HTR1F, LOC105377198, ABCF2P1, EPHA3, RNU6-712P,
RNU6-488P, ARL13B, ENSG00000239614, STX19, CRYBG3, ENSG00000282527, FILIP1L, TMEM30CP, TBC1D23, AC129803.1, NIT2, CEP97, NFKBIZ, ALCAM, DUBR, LINC01215, MYH15, BRD7P7, ENSG00000244561, NECTIN3, ENSG00000242242, ABHD10, TMPRSS7, GCSAM, TBILA,
LOC105374042, ENSG00000283669, LINC02044, BOC, SIDT1, GRAMD1C, ZDHHC23, AC128687.2, QTRT2, CCDC191, DRD3, TIGIT, ZBTB20, ENSG00000288896, AC092468.1, LSAMP, LINC02024, B4GALT4, POPDC2, ENSG00000288662, PTOV1P1, AC126182.3, FSTL1, SLC15A2, CSTA,
FAM162A, MIX23, PARP9, DTX3L, PARP15, PARP14, SLC49A4, SEMA5B, HACD2, UMPS, ENSG00000288713, 7SK, HEG1, MIR5092, SNX4, AC063919.1, KLF15, ZXDC, TXNRD3, PLXNA1, AC112482.2, ENSG00000289641, ENSG00000290035, MGLL, SEC61A1,
GP9, AC108673.2, ENSG00000206417, TMCC1-DT, LINC02014, FAM86HP, PIK3R4, ENSG00000250129, CPNE4, ENSG00000251614, CDV3, SRPRB, AC080128.2, PPP2R3A, AC096992.2, IL20RB, CEP70, RBP1, SPSB4, ZBTB38, RASA2-IT1, LOC105374134, TFDP2, TRPC1, AC072028.1
